chromosome localization to nuclear envelope involved in homologous chromosome segregation
Caenorhabditis elegans, Gene Ontology annotations

The directed movement of a chromosome to the nuclear envelope that contributes to homologous chromosome segregation and precedes synapsis.

Identifier: GO:0090220
Synonyms: chromosome localisation to nuclear envelope involved in homologous chromosome segregation
Parent terms: is a chromosome localization; part of homologous chromosome segregation
Aspect: biological process
Evidence codes: IMP mutant phenotype

Genes annotated directly (1):
- spd-3 (Spindle defective protein 3): involved in, IMP PMID:23671424
